# pulmonary sarcoidosis

Organism: Danio rerio
Source: Alliance of Genome Resources disease annotations
Evidence codes: IEA electronic annotation

A sarcoidosis that is characterized by noncaseating granulomatous infiltration of the lungs and supporting lymph nodes, bilateral hilar adenopathy, and pulmonary issues, has symptom shortness of breath, fatigue, wheezing, and chronic cough, and develops_from a type IV hypersensitivity reaction.

Associated genes (68):
- cxcl11.6 (C-X-C motif chemokine ligand 11, tandem duplicate 6): marker via orthology, IEA based on CXCL11 (Hsa)
- nos2b (nitric oxide synthase 2b, inducible): marker via orthology, IEA based on NOS2 (Hsa)
- tnca (tenascin Ca): marker via orthology, IEA based on TNC (Hsa)
- cxcl11.3 (C-X-C motif chemokine ligand 11, tandem duplicate 3): marker via orthology, IEA based on CXCL11 (Hsa)
- nod2 (nucleotide-binding oligomerization domain containing 2): implicated via orthology, IEA based on NOD2 (Hsa)
- il1fma (interleukin-1 family member A): marker via orthology, IEA based on IL1RN (Hsa)
- vipb (vasoactive intestinal peptide b): implicated via orthology, IEA based on VIP (Hsa)
- ccl19a.2 (C-C motif chemokine ligand 19a, tandem duplicate 2): marker via orthology, IEA based on CCL19 (Hsa)
- ccl35.2 (chemokine (C-C motif) ligand 35, duplicate 2): marker via orthology, IEA based on CCL5 (Hsa)
- lta (lymphotoxin alpha (TNF superfamily, member 1)): implicated via orthology, IEA based on LTA (Hsa)
- c3b.1 (complement C3b, tandem duplicate 1): marker via orthology, IEA based on C3 (Hsa)
- tnfa (tumor necrosis factor a (TNF superfamily, member 2)): implicated via orthology, IEA based on TNF (Hsa); IEA based on LTA (Hsa)
- crp5 (c-reactive protein, pentraxin-related 5): marker via orthology, IEA based on CRP (Hsa)
- crp7 (C-reactive protein 7): marker via orthology, IEA based on CRP (Hsa)
- gbgt1l1 (globoside alpha-1,3-N-acetylgalactosaminyltransferase 1, like 1): implicated via orthology, IEA based on ABO (Hsa)
- cxcl11.5 (C-X-C motif chemokine ligand 11, tandem duplicate 5): marker via orthology, IEA based on CXCL11 (Hsa)
- ccr7 (C-C motif chemokine receptor 7): marker via orthology, IEA based on CCR7 (Hsa)
- apcs (amyloid P component, serum): marker via orthology, IEA based on CRP (Hsa)
- ccl19b (C-C motif chemokine ligand 19b): marker via orthology, IEA based on CCL19 (Hsa)
- tnfrsf1b (tumor necrosis factor receptor superfamily, member 1B): marker via orthology, IEA based on TNFRSF1B (Hsa)
- ntf3 (neurotrophin 3): marker via orthology, IEA based on NTF3 (Hsa)
- c3a.6 (complement C3a, tandem duplicate 6): marker via orthology, IEA based on C3 (Hsa)
- c3a.3 (complement C3a, tandem duplicate 3): marker via orthology, IEA based on C3 (Hsa)
- c3b.2 (complement C3b, tandem duplicate 2): marker via orthology, IEA based on C3 (Hsa)
- ccr11.1 (chemokine (C-C motif) receptor 11.1): marker via orthology, IEA based on CCR5 (Hsa) | implicated via orthology, IEA based on CCR5 (Hsa)
- mhc2dcb (major histocompatibility complex class II DCB gene): implicated via orthology, IEA based on HLA-DRB1 (Hsa)
- tgfb1b (transforming growth factor, beta 1b): implicated via orthology, IEA based on TGFB1 (Hsa)
- hmox1b (heme oxygenase 1b): marker via orthology, IEA based on HMOX1 (Hsa)
- ngfa (nerve growth factor a (beta polypeptide)): marker via orthology, IEA based on NGF (Hsa)
- il15 (interleukin 15): marker via orthology, IEA based on IL15 (Hsa)
- crp3 (C-reactive protein 3): marker via orthology, IEA based on CRP (Hsa)
- cxcl11.4 (C-X-C motif chemokine ligand 11, tandem duplicate 4): marker via orthology, IEA based on CXCL11 (Hsa)
- ccr2 (C-C motif chemokine receptor 2): marker via orthology, IEA based on CCR5 (Hsa) | implicated via orthology, IEA based on CCR5 (Hsa)
- hmox1a (heme oxygenase 1a): marker via orthology, IEA based on HMOX1 (Hsa)
- c3a.4 (complement C3a, tandem duplicate 4): marker via orthology, IEA based on C3 (Hsa)
- ngfb (nerve growth factor b (beta polypeptide)): marker via orthology, IEA based on NGF (Hsa)
- cxcr3.3 (chemokine (C-X-C motif) receptor 3, tandem duplicate 3): marker via orthology, IEA based on CXCR3 (Hsa)
- cftr (CF transmembrane conductance regulator): implicated via orthology, IEA based on CFTR (Hsa)
- mhc2dbb (major histocompatibility complex class II DBB gene): implicated via orthology, IEA based on HLA-DRB1 (Hsa)
- cyba (cytochrome b-245 alpha chain): implicated via orthology, IEA based on CYBA (Hsa)
- bdnf (brain derived neurotrophic factor): marker via orthology, IEA based on BDNF (Hsa)
- tlr2 (toll-like receptor 2): marker via orthology, IEA based on TLR2 (Hsa)
- nr3c1 (nuclear receptor subfamily 3, group C, member 1 (glucocorticoid receptor)): marker via orthology, IEA based on NR3C1 (Hsa)
- gc (GC vitamin D binding protein): marker via orthology, IEA based on GC (Hsa)
- tnfb (tumor necrosis factor b (TNF superfamily, member 2)): implicated via orthology, IEA based on TNF (Hsa); IEA based on LTA (Hsa)
- gbgt1l9 (globoside alpha-1,3-N-acetylgalactosaminyltransferase 1, like 9): implicated via orthology, IEA based on ABO (Hsa)
- si:ch211-226m16.2 (si:ch211-226m16.2): marker via orthology, IEA based on CHI3L1 (Hsa)
- c3a.1 (complement C3a, tandem duplicate 1): marker via orthology, IEA based on C3 (Hsa)
- mhc2dgb (major histocompatibility complex class II DGB gene): implicated via orthology, IEA based on HLA-DRB1 (Hsa)
- nos2a (nitric oxide synthase 2a, inducible): marker via orthology, IEA based on NOS2 (Hsa)
- crp6 (C-reactive protein 6): marker via orthology, IEA based on CRP (Hsa)
- cxcr3.2 (C-X-C motif chemokine receptor 3, tandem duplicate 2): marker via orthology, IEA based on CXCR3 (Hsa)
- ada (adenosine deaminase): marker via orthology, IEA based on ADA (Hsa)
- ccl35.1 (chemokine (C-C motif) ligand 35, duplicate 1): marker via orthology, IEA based on CCL5 (Hsa)
- tgfb1a (transforming growth factor, beta 1a): implicated via orthology, IEA based on TGFB1 (Hsa)
- cxcl11.1 (C-X-C motif chemokine ligand 11, tandem duplicate 1): marker via orthology, IEA based on CXCL11 (Hsa)
- vip (vasoactive intestinal peptide): implicated via orthology, IEA based on VIP (Hsa)
- ccl19a.1 (C-C motif chemokine ligand 19a, tandem duplicate 1): marker via orthology, IEA based on CCL19 (Hsa)
- tncb (tenascin Cb): marker via orthology, IEA based on TNC (Hsa)
- c3a.2 (complement C3a, tandem duplicate 2): marker via orthology, IEA based on C3 (Hsa)
- mhc2dab (major histocompatibility complex class II DAB gene): implicated via orthology, IEA based on HLA-DRB1 (Hsa)
- cxcl11.7 (C-X-C motif chemokine ligand 11, tandem duplicate 7): marker via orthology, IEA based on CXCL11 (Hsa)
- crp4 (C-reactive protein 4): marker via orthology, IEA based on CRP (Hsa)
- cxcr3.1 (C-X-C motif chemokine receptor 3, tandem duplicate 1): marker via orthology, IEA based on CXCR3 (Hsa)
- egr1 (early growth response 1): marker via orthology, IEA based on EGR1 (Hsa)
- cxcl11.8 (C-X-C motif chemokine ligand 11, tandem duplicate 8): marker via orthology, IEA based on CXCL11 (Hsa)
- mhc2d8.45b1 (major histocompatibility complex class II d8.45b1): implicated via orthology, IEA based on HLA-DRB1 (Hsa)
- ntrk1 (neurotrophic tyrosine kinase, receptor, type 1): marker via orthology, IEA based on NTRK1 (Hsa)

Identifier: DOID:13406
Synonyms: lung sarcoidosis
Parent terms: is a sarcoidosis; is a interstitial lung disease
